Organism: Homo sapiens
Source: miEAA, miRPathDB GO Cellular component mature

microRNAs (31):
- hsa-miR-1296-5p
- hsa-miR-324-3p
- hsa-miR-205-5p
- hsa-miR-30a-5p
- hsa-miR-146a-5p
- hsa-miR-378a-3p
- hsa-miR-130b-3p
- hsa-miR-1537-3p
- hsa-miR-19b-3p
- hsa-miR-651-3p
- hsa-miR-133a-3p
- hsa-miR-100-5p
- hsa-miR-29b-3p
- hsa-miR-19a-3p
- hsa-miR-30c-5p
- hsa-miR-132-3p
- hsa-miR-6850-3p
- hsa-miR-124-3p
- hsa-miR-155-5p
- hsa-miR-29a-3p
- hsa-miR-15b-5p
- hsa-miR-92a-3p
- hsa-miR-7-5p
- hsa-miR-148a-3p
- hsa-miR-4468
- hsa-miR-451a
- hsa-miR-1-3p
- hsa-miR-16-5p
- hsa-miR-7854-3p
- hsa-miR-1184
- hsa-miR-9-5p

microRNA set: endomembrane system
